Organism: Drosophila melanogaster
Source: Alliance of Genome Resources curated wild-type expression

Genes expressed here (3):
- Ir40a (Ionotropic receptor 40a): (adult stage, in situ reporter) PMID:27161501; (adult stage, in situ reporter) PMID:21940430
- Ir21a (Ionotropic receptor 21a): (adult stage, in situ reporter) PMID:21940430; (adult stage, in situ reporter) PMID:27161501
- Ir25a (Ionotropic receptor 25a): (adult stage, in situ reporter) PMID:21940430; (adult stage, in situ reporter) PMID:27161501; 1 more

Structure: sensillum of sacculus chamber II
Sensillum of chamber II of the sacculus of the antenna (Shanbhag et al., 1995). This sacculus chamber is divided into multiple compartments, each of which houses one of these sensilla in a pit (Shanbhag et al., 1995). It has a smooth cuticular surface, lacking pores, and a plugged pore-like structure at its distal tip (Shanbhag et al., 1995). It houses the sensory dendrites of three hygrosensory neurons, two expressing Ir40a and one expressing Ir68a (Shanbhag et al., 1995; Enjin et al., 2016; Marin et al., 2020).
Identifier: FBbt:00004183
Synonyms: blunt-tipped sensillum of sacculus; np-Sc
Parent terms: is a hygrosensitive sensory organ; is a coeloconic sensillum; is a sensillum of sacculus; part of chamber II of sacculus
